Autoimmune peripheral neuropathy
Homo sapiens, Enrichr library Rare Diseases AutoRIF ARCHS4 Predictions

Set type: genes associated with a disease
Resource: https://amp.pharm.mssm.edu/geneshot/

Genes (200):
TAP1, CD68, CEBPB, PARP12, PILRA, SLC43A2, PLEKHO1, UNC93B1, PTPRE, IRAK2, ARAP1, PLCB2, RAB7B, LCP1, CASP5, CYTH4, OASL, TOM1, ICAM1, ADGRE2, SIGLEC9, CD163, HLA-B, CYTH1, ITGAM,
CSF1R, TLR2, DHX58, PLAUR, LILRB1, AMPD3, HK3, CCR5, PIK3R5, RIN3, ZC3H12A, HCLS1, SLAMF7, TNFAIP2, FLVCR2, C5AR1, LILRA6, THEMIS2, MOB3C, DOCK2, GPR132, GRN, SIRPA, HLA-E, CD84,
CD40, GMIP, APOL3, NPL, CCR1, P2RX7, NCF1C, ARID5A, PTAFR, LILRB3, MAN2B1, TRAF1, EFHD2, PPM1M, LILRA3, HLA-A, TICAM1, SIGLEC1, IRF5, FCGRT, C1QA, ADPRH, TCIRG1, ADORA2A, AOAH,
MSC, IL10, CTSS, GBP2, FTL, NFKB1, LY96, C1QC, STX11, IL10RA, IFNGR2, FGR, IL1RN, SLC2A6, IFI30, IL6R, IL27, EPSTI1, IRF1, LACTB, IGSF6, CTSH, NCF2, LCP2, MMP9,
TNFAIP8, SBNO2, APOBR, MYO9B, NCKAP1L, NFKBIE, C3AR1, LILRB5, PTPN6, STAB1, MMP19, CCRL2, CTSZ, GPR84, CMPK2, TNF, GM2A, FCER1G, SUSD6, RASSF4, FMNL1, CD86, ISG20, TLR8, RELB,
TNFRSF14, ACSL1, SOCS3, RHOG, MS4A7, SQOR, CD274, CD4, SAMSN1, HCK, OGFRL1, PSAP, NFKB2, PIK3AP1, PPP1R18, LITAF, ARHGAP30, SOCS1, SMAP2, VAV1, BCL3, ITGAX, TNIP1, SOD2, SLAMF1,
CCL3L3, NINJ1, PRKCD, CD48, PLEKHO2, CLEC4E, VSIG4, GPSM3, SLC15A3, AQP9, IRF9, LILRB4, TYMP, WAS, LSP1, ADA2, EHD1, CD53, RASSF5, SPI1, ACP5, HLA-DRB1, LAPTM5, LGALS9, PLEK,
MX2, MGAT1, CAPG, LILRB2, PFKFB3, MPEG1, IFI35, RNF19B, EMILIN2, NOD2, CYBA, TBXAS1, WIPF1, NCF1, FERMT3, CYBB, TYROBP, CTSB, CXCL16, MYO1G, TNFRSF1B, CD14, ARRB2, LYN, OSCAR
